# schneckenbecken dysplasia

Organism: Homo sapiens
Source: Alliance of Genome Resources disease annotations
Evidence codes: IAGP association of genotype and phenotype; IEA electronic annotation

An osteochondrodysplasia that is characterized by hypoplastic iliac bones, hypoplastic vertebral bodies, short ribs and broad long bones, prenatally lethal, has material basis in homozygous or compound heterozygous mutation in the SLC35D1 gene on chromosome 1p31.

Associated genes (1):
- SLC35D1 (solute carrier family 35 member D1): implicated, IAGP | implicated via orthology, IEA based on Slc35d1 (Mmu)

Identifier: DOID:0050775
Synonyms: chondrodysplasia, lethal neonatal, with snail-like pelvis; SHNKND; SLC35D1-related disorder
Parent terms: is a osteochondrodysplasia
